Reduced tissue peptidase D activity
Homo sapiens, Human Phenotype Ontology gene annotations

Concentration or activity of Peptidase D (EC 3.4.13.9; also known as prolidase, imidodipeptidase, proline dipeptidase, and aminoacyl-L-proline hydrolase) below the lower limit of normal. The activity of this enzyme can be measured in erythrocytes, leukocytes, or fibroblasts.

Identifier: HP:6000828
Synonyms: Reduced tissue prolidase activity
Parent terms: is a Abnormal tissue enzyme concentration or activity

Genes with this phenotype in their diseases (1):
- PEPD (peptidase D): prolidase deficiency (OMIM:170100, 5/5)
